Organism: Homo sapiens
Source: miEAA, miRPathDB GO Biological process mature

microRNAs (6):
hsa-miR-1-3p, hsa-miR-143-3p, hsa-miR-146a-5p, hsa-miR-196b-5p, hsa-miR-206, hsa-miR-29b-3p

microRNA set: negative regulation of calcium ion transport into cytosol
